Gene list: Interferon regulatory factor 5 complex
Species: Homo sapiens
Database: Enrichr library Jensen COMPARTMENTS
Set type: proteins located in a subcellular compartment
Resource: http://compartments.jensenlab.org/

Genes (59):
ARG1, BANK1, BLK, C3W5P5, CDSN, CSF2, CTLA4, CXCL13, CXCR5, DOCK2, FCGR2A, FCRL3, ICA1, IFITM1, IFNA17, IFNA2, IFNB1, IL10, IRAK1, IRAK4, IRF1, IRF3, IRF4, IRF5, IRF7,
IRF8, ISG20, KEL, MRC1, MYD88, NELFCD, NOD2, P2RX4, PAX4, PDCD1, PRDM1, PRTN3, PTPN22, RBMX, RFXANK, RIPK2, SOCS1, SOCS2, SP1, SPI1, STAT1, STAT4, TFPI2, TLR3, TLR4,
TLR7, TLR9, TNFAIP3, TNFSF4, TNPO3, TRAF6, TROAP, UBE2L3, XKR6
